Regulator: TSC22D4 (TSC22 domain family member 4)
Species: Homo sapiens
Database: RegNetwork

Targets (33):
- ABLIM1 (actin binding LIM protein 1)
- AIFM1 (apoptosis inducing factor mitochondria associated 1)
- CCDC33 (coiled-coil domain containing 33)
- CCDC42 (coiled-coil domain containing 42)
- CCNK (cyclin K)
- CDC23 (cell division cycle 23)
- CDK5R1 (cyclin dependent kinase 5 regulatory subunit 1)
- CKS2 (CDC28 protein kinase regulatory subunit 2)
- ENKD1 (enkurin domain containing 1)
- FRMD6 (FERM domain containing 6)
- FXR2 (FMR1 autosomal homolog 2)
- GORASP2 (golgi reassembly stacking protein 2)
- LNX1 (ligand of numb-protein X 1)
- LRP2BP (LRP2 binding protein)
- MAD2L1 (mitotic arrest deficient 2 like 1)
- MTHFS (methenyltetrahydrofolate synthetase)
- NIF3L1 (NGG1 interacting factor 3 like 1)
- NOC4L (nucleolar complex associated 4 homolog)
- NRBP1 (nuclear receptor binding protein 1)
- PCBP1 (poly(rC) binding protein 1)
- PIH1D1 (PIH1 domain containing 1)
- PIN1 (peptidylprolyl cis/trans isomerase, NIMA-interacting 1)
- PRNP (prion protein (Kanno blood group))
- PSMA1 (proteasome 20S subunit alpha 1)
- RACK1 (receptor for activated C kinase 1)
- SACS (sacsin molecular chaperone)
- SAT1 (spermidine/spermine N1-acetyltransferase 1)
- SYT17 (synaptotagmin 17)
- TEX11 (testis expressed 11)
- TSC22D1 (TSC22 domain family member 1)
- UBLCP1 (ubiquitin like domain containing CTD phosphatase 1)
- ZMYND10 (zinc finger MYND-type containing 10)
- ZNF580 (zinc finger protein 580)
